Organism: Homo sapiens
Source: Harmonizome dataset GO Biological Process Annotations 2015
Set type: biological process

Genes (10):
- GCKR (glucokinase regulator)
- DUSP12 (dual specificity phosphatase 12)
- PFKFB2 (6-phosphofructo-2-kinase/fructose-2,6-biphosphatase 2)
- COX11 (cytochrome c oxidase copper chaperone COX11)
- BAD (BCL2 associated agonist of cell death)
- MIDN (midnolin)
- PRKN (parkin RBR E3 ubiquitin protein ligase)
- RANBP2 (RAN binding protein 2)
- FOXA2 (forkhead box A2)
- PFKFB1 (6-phosphofructo-2-kinase/fructose-2,6-biphosphatase 1)

Gene set: regulation of hexokinase activity
Any process that modulates the frequency, rate or extent of hexokinase activity. (Gene Ontology, GO_1903299)
Link: http://amigo.geneontology.org/amigo/term/GO:1903299
